Relations of Homo sapiens GARS1 in curated interaction databases, through Pathway Commons

GARS1 interacts with AAR2 (BioGRID) [PMID 28515276]; AARS1 (BioGRID) [PMID 22939629, 26344197]; AARS2 (BioGRID) [PMID 34079125]; ACAD10 (BioGRID) [PMID 26344197]; AGL (BioGRID) [PMID 26344197]; AGR2 (BioGRID) [PMID 30575818]; AIMP1 (BioGRID) [PMID 35831314]; AIMP2 (BioGRID) [PMID 35546148, 35831314]; ANO7 (BioGRID) [PMID 32176628]; AP1B1 (BioGRID) [PMID 35831314]; AP2M1 (BioGRID) [PMID 35831314]; APEH (BioGRID) [PMID 22863883]; ARMC1 (BioGRID) [PMID 26344197]; ASNS (BioGRID) [PMID 22939629, 26344197]; ASXL2 (BioGRID) [PMID 36180891]; AUH (BioGRID) [PMID 32877691]; BAG5 (BioGRID) [PMID 32850835]; BAP1 (BioGRID) [PMID 35446349]; BATF (IntAct) [PMID 32814053]; BIRC3 (BioGRID) [PMID 30948266]; BOP1 (BioGRID) [PMID 22863883]; BRCA1 (BioGRID) [PMID 26831064]; BSG (BioGRID) [PMID 34709727]; CAND1 (BioGRID) [PMID 22863883]; CAP1 (BioGRID) [PMID 35831314].
GARS1 interacts with CAPN1 (BioGRID) [PMID 35831314]; CARS1 (BioGRID) [PMID 22863883]; CCNF (BioGRID) [PMID 36114006]; CCT5 (BioGRID) [PMID 35831314]; CCT8 (BioGRID) [PMID 35831314]; CD44 (HPRD) [PMID 15452148]; CDC34 (BioGRID) [PMID 29564676]; CDK2 (BioGRID) [PMID 21319273]; CELSR2 (IntAct/HPRD) [PMID 16169070]; CFTR (IntAct/BioGRID) [PMID 26618866, 36012204]; CHMP4C (BioGRID) [PMID 31586073]; CIAPIN1 (BioGRID) [PMID 26344197, 35831314]; CLPP (BioGRID) [PMID 32628020]; CNOT1 (BioGRID) [PMID 35831314]; COPS3 (IntAct) [PMID 32814053]; CORO1C (BioGRID) [PMID 22863883]; CRY1 (BioGRID) [PMID 25756610]; CRY2 (BioGRID) [PMID 25756610]; CS (BioGRID) [PMID 34079125]; CTNNA1 (BioGRID) [PMID 22863883]; CTTN (BioGRID) [PMID 22863883]; CUL2 (BioGRID) [PMID 35831314]; CUL5 (IntAct/BioGRID) [PMID 21145461, 35831314]; CUL7 (BioGRID) [PMID 31343991]; DARS1 (BioGRID/HPRD) [PMID 11829477, 22939629, 35831314].
GARS1 interacts with DCP2 (BioGRID) [PMID 24778252]; DDRGK1 (BioGRID) [PMID 32807901]; DDX39B (BioGRID) [PMID 35973989]; DDX3X (BioGRID) [PMID 34445801]; DEFB136 (BioGRID) [PMID 33961781]; DHX15 (BioGRID) [PMID 35831314]; DNM1L (IntAct) [PMID 29128334]; DPYSL2 (BioGRID) [PMID 35831314]; DUX4 (IntAct/BioGRID) [PMID 26816005]; DVL2 (BioGRID) [PMID 34299191]; EEF1D (BIND/BioGRID/HPRD) [PMID 11829477]; EEF1E1 (BioGRID) [PMID 35831314]; EFTUD2 (BioGRID) [PMID 28515276]; EIF4E (BioGRID) [PMID 35831314]; ELF3 (IntAct) [PMID 17353931]; EMC2 (BioGRID) [PMID 27342126]; EMC4 (BioGRID) [PMID 27342126]; EPRS1 (BioGRID) [PMID 22939629, 26344197, 35831314]; FASN (BioGRID) [PMID 35831314]; FBF1 (IntAct/BioGRID) [PMID 26638075]; FBXO6 (BioGRID) [PMID 22268729]; FDPS (BioGRID) [PMID 26344197]; FHIP2B (IntAct) [PMID 34882091]; FKBP4 (BioGRID) [PMID 35831314]; FLNB (BioGRID) [PMID 35831314].
GARS1 interacts with FOXK1 (BioGRID) [PMID 35831314]; GABARAPL2 (IntAct) [PMID 20562859]; GANAB (BioGRID) [PMID 22863883]; GATD3 (BioGRID) [PMID 32877691]; GFPT1 (BioGRID) [PMID 22863883, 26344197]; GORASP2 (BioGRID) [PMID 22863883]; GSK3B (BioGRID) [PMID 30711629]; GTF2A1 (BioGRID) [PMID 22863883]; H4C1 (BioGRID) [PMID 22863883]; H4C11 (BioGRID) [PMID 22863883]; H4C12 (BioGRID) [PMID 22863883]; H4C13 (BioGRID) [PMID 22863883]; H4C14 (BioGRID) [PMID 22863883]; H4C15 (BioGRID) [PMID 22863883]; H4C16 (BioGRID) [PMID 22863883]; H4C2 (BioGRID) [PMID 22863883]; H4C3 (BioGRID) [PMID 22863883]; H4C4 (BioGRID) [PMID 22863883]; H4C5 (BioGRID) [PMID 22863883]; H4C6 (BioGRID) [PMID 22863883]; H4C8 (BioGRID) [PMID 22863883]; H4C9 (BioGRID) [PMID 22863883]; HARS1 (BioGRID) [PMID 26344197]; HARS2 (BioGRID) [PMID 26344197]; HDAC4 (BioGRID) [PMID 27684187].
GARS1 interacts with HDAC6 (IntAct/BioGRID) [PMID 29415205, 35676659]; HDLBP (BioGRID) [PMID 36244648]; HEXIM1 (BioGRID) [PMID 29845934]; HINT2 (BioGRID) [PMID 32877691]; HIRIP3 (BioGRID) [PMID 22863883]; HLA-B (IntAct) [PMID 17353931]; HNF1A (BIND) [PMID 14988562]; HNRNPDL (BioGRID) [PMID 35831314]; HNRNPH1 (BioGRID) [PMID 35831314]; HNRNPM (BioGRID) [PMID 35831314]; HOOK2 (IntAct) [PMID 34882091]; HOXB1 (BIND) [PMID 11829477]; HRAS (IntAct) [PMID 34591642]; HSPA1A (BioGRID) [PMID 32687490, 35831314]; HSPA1B (BioGRID) [PMID 32687490, 35831314]; HSPA2 (BioGRID) [PMID 35831314]; HSPA4L (BioGRID) [PMID 22863883]; HSPA5 (BioGRID) [PMID 35831314]; HSPA7 (BioGRID) [PMID 32687490, 35831314]; HSPA8 (BioGRID) [PMID 27684187, 32687490]; HSPA9 (BioGRID) [PMID 35831314]; HSPB1 (IntAct/BioGRID) [PMID 25277244, 30669930]; HSPB2 (IntAct/BioGRID) [PMID 26465331]; HSPBP1 (BioGRID) [PMID 26344197]; IARS1 (BioGRID/HPRD) [PMID 8816763, 22939629, 26344197, 35831314].
GARS1 interacts with IKBKE (IntAct) [PMID 17353931]; JUN (IntAct) [PMID 25609649]; KARS1 (BioGRID/HPRD) [PMID 11829477, 35831314]; KAT6A (BioGRID) [PMID 36180891]; KHSRP (BioGRID) [PMID 22863883]; KIF23 (BioGRID) [PMID 31586073]; KLF6 (IntAct) [PMID 32814053]; KRT18 (BioGRID) [PMID 35831314]; LARS1 (BioGRID) [PMID 27684187, 35831314]; LCMT2 (BioGRID) [PMID 26344197]; LINC01554 (BioGRID) [PMID 30809309]; LRRK2 (IntAct) [PMID 31046837]; MAP1A (BioGRID) [PMID 33961781]; MAP3K10 (IntAct/BioGRID) [PMID 21988832]; MAP3K7 (IntAct/BioGRID) [PMID 32707033]; MAPK8 (IntAct/BioGRID) [PMID 21988832]; MAPT (IntAct) [PMID 35063084]; MARS1 (BioGRID) [PMID 26344197, 35831314]; MAT2A (BioGRID) [PMID 35831314]; MAT2B (BioGRID) [PMID 35831314]; MAX (BIND) [PMID 12808131]; MCUR1 (BioGRID) [PMID 32877691]; MDH2 (BioGRID) [PMID 32877691]; ME1 (BioGRID) [PMID 22863883]; MEPCE (BioGRID) [PMID 29845934].
GARS1 interacts with MERTK (IntAct/BioGRID) [PMID 35384245]; MRPL11 (BioGRID) [PMID 32877691]; MRRF (BioGRID) [PMID 32877691]; MTG2 (BioGRID) [PMID 32877691]; MTIF2 (BioGRID) [PMID 32877691]; MTPN (BioGRID) [PMID 26344197]; MTRES1 (BioGRID) [PMID 32877691]; MYC (BioGRID) [PMID 29467282, 35013218, 36424410]; MYCN (BioGRID) [PMID 35013218]; MYLK (IntAct/BioGRID) [PMID 32707033]; NAE1 (BioGRID) [PMID 27348078]; NARS1 (BioGRID) [PMID 22939629]; NCBP1 (BioGRID) [PMID 22863883]; NDRG3 (BioGRID) [PMID 26344197]; NEDD8 (BioGRID) [PMID 27348078]; NES (BioGRID) [PMID 33961781]; NMD3 (BioGRID) [PMID 26344197]; NPHP1 (IntAct/BioGRID) [PMID 26638075]; NPLOC4 (BioGRID) [PMID 26344197]; NR2C2 (BioGRID) [PMID 30463901]; NTRK1 (BioGRID) [PMID 25921289]; NUDC (BioGRID) [PMID 35831314]; NUP50 (BioGRID) [PMID 26344197]; OFD1 (IntAct/BioGRID) [PMID 26638075]; OSBP (BioGRID) [PMID 22863883].
GARS1 interacts with OTUB1 (IntAct) [PMID 26752685]; PABPC1 (BioGRID) [PMID 35831314]; PACSIN2 (BioGRID) [PMID 33961781]; PCDHGC3 (IntAct) [PMID 32814053]; PDHA1 (BioGRID) [PMID 34079125]; PDIA3 (BioGRID) [PMID 22939629]; PEX5 (BioGRID) [PMID 33961781]; PHB1 (BioGRID) [PMID 27025967]; PIH1D1 (BioGRID) [PMID 28515276]; PINK1 (BioGRID) [PMID 31300519]; PLD6 (BioGRID) [PMID 35007762]; PLEKHA4 (BioGRID) [PMID 31091453]; PLOD2 (BioGRID) [PMID 35831314]; PLS3 (BioGRID) [PMID 35831314]; PMPCA (BioGRID) [PMID 32877691]; POC5 (IntAct/BioGRID) [PMID 26638075]; PPM1G (BioGRID) [PMID 22863883]; PPM1H (BioGRID) [PMID 35831314]; PRDX3 (BioGRID) [PMID 35831314]; PRKAR1A (BioGRID) [PMID 35831314]; PRKN (BioGRID) [PMID 32929329, 35256949, 35509820]; PRNP (IntAct/BioGRID) [PMID 29791485]; PSMA3 (BioGRID) [PMID 22079093]; PSMA4 (BioGRID) [PMID 35831314]; PSMC3 (IntAct/BioGRID) [PMID 26186194, 28514442, 33961781].
GARS1 interacts with PSMD6 (BioGRID) [PMID 35831314]; PSME1 (BioGRID) [PMID 26344197]; PSME2 (BioGRID) [PMID 22939629]; QARS1 (BioGRID) [PMID 22939629, 35831314]; RAB1A (BioGRID) [PMID 35831314]; RAF1 (BioGRID) [PMID 36244648]; RAN (BioGRID) [PMID 35831314]; RARS1 (BioGRID) [PMID 22939629, 35831314]; RBM39 (BioGRID) [PMID 28302793]; RBX1 (BioGRID) [PMID 35831314]; RCC2 (BioGRID) [PMID 35831314]; RDX (BioGRID) [PMID 35831314]; RECQL4 (BioGRID) [PMID 29229926]; RHOG (BioGRID) [PMID 31871319]; RNF123 (BioGRID) [PMID 29676528]; RNF7 (BioGRID) [PMID 35831314]; RO60 (BioGRID) [PMID 22863883]; RPGRIP1L (IntAct/BioGRID) [PMID 26638075]; S100A2 (BioGRID) [PMID 35831314]; SAP130 (BioGRID) [PMID 35831314]; SCIN (BioGRID) [PMID 35831314]; SCYL1 (BioGRID) [PMID 33961781]; SEC23A (BioGRID) [PMID 22863883]; SERBP1 (BioGRID) [PMID 26344197]; SHMT1 (BioGRID) [PMID 22863883].
GARS1 interacts with SIRT4 (IntAct) [PMID 25525879]; SMARCB1 (IntAct) [PMID 30108113]; SNAI1 (BioGRID) [PMID 29331416]; SNX1 (BioGRID) [PMID 22863883]; SNX9 (BioGRID) [PMID 33961781]; SOCS4 (IntAct) [PMID 32814053]; SOX2 (BioGRID) [PMID 34732716]; SP1 (BioGRID) [PMID 33961781]; SPAG8 (IntAct) [PMID 32814053]; SPICE1 (IntAct/BioGRID) [PMID 26638075]; SPTB (BioGRID) [PMID 33961781]; SSB (BioGRID) [PMID 35831314]; STAU1 (BioGRID) [PMID 23125841, 30948266]; STK11 (IntAct/BioGRID) [PMID 34591612]; TAF1 (BIND) [PMID 12808131]; TARS1 (BioGRID) [PMID 26344197]; TARS3 (BioGRID) [PMID 26344197]; TAX1BP1 (BioGRID) [PMID 33545068]; TBRG4 (BioGRID) [PMID 32877691]; TCTN1 (IntAct/BioGRID) [PMID 26638075]; TCTN3 (IntAct/BioGRID) [PMID 26638075]; TMPO (BioGRID) [PMID 28902428]; TNRC6B (BioGRID) [PMID 24778252]; TOM1 (BioGRID) [PMID 22863883]; TP53 (BioGRID) [PMID 32807901].
GARS1 interacts with TRAF6 (IntAct) [PMID 17353931]; TRAP1 (BioGRID) [PMID 34079125]; TRIM33 (BioGRID) [PMID 36261009]; TRIM67 (BioGRID) [PMID 36215168]; TSFM (BioGRID) [PMID 32877691]; TTC1 (BioGRID) [PMID 22863883]; TUFM (BioGRID) [PMID 32877691]; UBA1 (BioGRID) [PMID 22939629, 35831314]; UBE2M (BioGRID) [PMID 27348078, 28581483]; UBE2N (IntAct/BioGRID) [PMID 27173435]; UFD1 (BioGRID) [PMID 26344197]; UFL1 (BioGRID) [PMID 32807901]; UGDH (BioGRID) [PMID 22863883]; UNC13B (BioGRID) [PMID 33961781]; UNK (BioGRID) [PMID 25737280]; USP11 (BioGRID) [PMID 22863883]; USP14 (BioGRID) [PMID 30425250]; VAT1 (BioGRID) [PMID 22863883, 35831314]; VBP1 (BioGRID) [PMID 22939629]; VCP (BioGRID) [PMID 35562734]; VIRMA (BioGRID) [PMID 29507755]; VWA8 (BioGRID) [PMID 32877691]; WDR5 (BioGRID) [PMID 33022573]; WWOX (BioGRID) [PMID 30619736]; XPNPEP1 (BioGRID) [PMID 26344197].
GARS1 interacts with XPO1 (BioGRID) [PMID 35831314]; XPO7 (BioGRID) [PMID 22863883]; YBX1 (IntAct) [PMID 25497084]; YWHAZ (IntAct) [PMID 15161933]; ZNF622 (BioGRID) [PMID 33961781]; ZRANB1 (BioGRID) [PMID 35944360]; ZYX (BioGRID) [PMID 22863883].